Organism: Mus musculus
Source: Gene Ontology annotations
Aspect: biological process
Evidence codes: IBA biological aspect of ancestor; IDA direct assay; IEA electronic annotation; IMP mutant phenotype; ISO sequence orthology; ISS sequence or structural similarity

Genes annotated directly (8):
- Swap70 (SWA-70 protein): involved in, IMP PMID:23921380
- Id1 (inhibitor of DNA binding 1, HLH protein): involved in, ISO
- Synpo (synaptopodin): involved in, IDA PMID:15841212; IBA
- Synpo2l (synaptopodin 2-like): involved in, IBA
- Synpo2 (synaptopodin 2): involved in, IBA; ISO
- Vil1 (villin 1): involved in, ISS; IEA; ISO
- Mtss1 (MTSS I-BAR domain containing 1): acts upstream of or within, IMP PMID:21406566 | involved in, IBA
- Flna (filamin, alpha): involved in, ISO

Genes annotated directly: involved in, IEA; ISO (5):
Pfn2, Cx3cl1, Limk1, Lima1, Plek

Further genes annotated to more specific terms (57):
- Abl1 (Abl proto-oncogene 1, non-receptor tyrosine kinase)
- Apoa1 (apolipoprotein A-I)
- Arhgef10 (Rho guanine nucleotide exchange factor 10)
- Arhgef10l (Rho guanine nucleotide exchange factor 10-like)
- Arhgef15 (Rho guanine nucleotide exchange factor 15)
- Arhgef5 (Rho guanine nucleotide exchange factor 5)
- Bag4 (BCL2-associated athanogene 4)
- Braf (B-Raf proto-oncogene, serine/threonine kinase)
- Carmil1 (capping protein regulator and myosin 1 linker 1)
- Ccdc88a (coiled coil domain containing 88A)
- Ccn2 (cellular communication network factor 2)
- Cd47 (CD47 antigen (Rh-related antigen, integrin-associated signal transducer))
- Cdc42 (cell division cycle 42)
- Epha1 (Eph receptor A1)
- Evl (Ena-vasodilator stimulated phosphoprotein)
- Fermt2 (fermitin family member 2)
- Fhod1 (formin homology 2 domain containing 1)
- Fhod3 (formin homology 2 domain containing 3)
- Gpr65 (G-protein coupled receptor 65)
- Itgb1bp1 (integrin beta 1 binding protein 1)
- Kiss1r (KISS1 receptor)
- Limch1 (LIM and calponin homology domains 1)
- Lpar1 (lysophosphatidic acid receptor 1)
- Mtor (mechanistic target of rapamycin kinase)
- Myoc (myocilin)
- Nf2 (neurofibromin 2)
- Nox4 (NADPH oxidase 4)
- Nrp1 (neuropilin 1)
- Pak1 (p21 (RAC1) activated kinase 1)
- Pdlim4 (PDZ and LIM domain 4)
- Pfn1 (profilin 1)
- Pfn3 (profilin 3)
- Pfn5 (profilin 5)
- Ppm1e (protein phosphatase 1E (PP2C domain containing))
- Ppm1f (protein phosphatase 1F (PP2C domain containing))
- Prkcq (protein kinase C, theta)
- Pxn (paxillin)
- Rac1 (Rac family small GTPase 1)
- Rapgef3 (Rap guanine nucleotide exchange factor (GEF) 3)
- Rgcc (regulator of cell cycle)
- Rhoa (ras homolog family member A)
- Rhoc (ras homolog family member C)
- Rock2 (Rho-associated coiled-coil containing protein kinase 2)
- S100a10 (S100 calcium binding protein A10 (calpactin))
- Sdc4 (syndecan 4)
- Serpinf2 (serine (or cysteine) peptidase inhibitor, clade F, member 2)
- Sh3pxd2b (SH3 and PX domains 2B)
- Smad3 (SMAD family member 3)
- Sorbs3 (sorbin and SH3 domain containing 3)
- Tac1 (tachykinin 1)
- Tacr1 (tachykinin receptor 1)
- Tesk1 (testis specific protein kinase 1)
- Tgfb3 (transforming growth factor, beta 3)
- Tgfbr1 (transforming growth factor, beta receptor I)
- Tpm1 (tropomyosin 1, alpha)
- Tsc1 (TSC complex subunit 1)
- Wnt4 (WNT family member 4)

GO term: positive regulation of actin filament bundle assembly
Any process that activates or increases the frequency, rate or extent of the assembly of actin filament bundles.
Identifier: GO:0032233
Synonyms: up regulation of actin filament bundle formation; up-regulation of actin filament bundle formation; upregulation of actin filament bundle formation
Parent terms: is a regulation of actin filament bundle assembly; is a positive regulation of cellular component biogenesis; is a positive regulation of cytoskeleton organization; is a positive regulation of supramolecular fiber organization
Regulates: positively regulates actin filament bundle assembly
Child terms with annotated genes: positive regulation of stress fiber assembly (60)
